Organism: Homo sapiens
Source: Gene Ontology annotations
Aspect: biological process
Evidence codes: IBA biological aspect of ancestor; IDA direct assay; IEA electronic annotation; IMP mutant phenotype; ISS sequence or structural similarity; NAS non-traceable author statement; TAS traceable author statement

Genes annotated directly (21):
- CEP57L1 (centrosomal protein 57 like 1): involved in, IBA
- SGO1 (shugoshin 1): involved in, IDA PMID:17621308
- CENPE (centromere protein E): involved in, IEA
- MIS12 (MIS12 kinetochore complex component): involved in, NAS PMID:21633384
- DSN1 (DSN1 component of MIS12 kinetochore complex): involved in, NAS PMID:21633384
- ABRAXAS1 (abraxas 1, BRCA1 A complex subunit): involved in, IBA
- ZNF207 (zinc finger protein 207): involved in, IMP PMID:24462186; IMP PMID:24462187; IBA
- SPC24 (SPC24 component of NDC80 kinetochore complex): involved in, IDA PMID:18455984
- AURKC (aurora kinase C): involved in, TAS PMID:19774610
- ABRAXAS2 (abraxas 2, BRISC complex subunit): involved in, IMP PMID:26195665; IBA
- EML4 (EMAP like 4): involved in, IMP PMID:25789526
- CEP57 (centrosomal protein 57): involved in, IBA
- SPC25 (SPC25 component of NDC80 kinetochore complex): involved in, IDA PMID:18455984
- BUB3 (BUB3 mitotic checkpoint protein): involved in, IDA PMID:18199686
- PMF1 (polyamine modulated factor 1): involved in, NAS PMID:21633384
- KNL1 (kinetochore scaffold 1): involved in, IDA PMID:17981135; IEA; IBA
- NSL1 (NSL1 component of MIS12 kinetochore complex): involved in, NAS PMID:21633384
- NDC80 (NDC80 kinetochore complex component): involved in, IDA PMID:18455984; IMP PMID:19468067
- RAB24 (RAB24, member RAS oncogene family): involved in, ISS; IEA
- TEX14 (testis expressed 14, intercellular bridge forming factor): involved in, IEA; ISS; IBA
- NUF2 (NUF2 component of NDC80 kinetochore complex): involved in, IDA PMID:18455984

Complexes and other annotated entities (2):
- Ndc80 complex: involved in, IDA PMID:18455984
- Kinetochore MIS12 complex: involved in, NAS PMID:21633384

Further genes annotated to more specific terms (14):
- MAD1L1 (mitotic arrest deficient 1 like 1)
- SKA2
- SKA3
- RMDN1 (regulator of microtubule dynamics 1)
- RB1 (RB transcriptional corepressor 1)
- BOD1 (biorientation of chromosomes in cell division 1)
- KIF2C (kinesin family member 2C)
- SKA1
- CHAMP1 (chromosome alignment maintaining phosphoprotein 1)
- AURKB (aurora kinase B)
- CDT1 (chromatin licensing and DNA replication factor 1)
- SEH1L (SEH1 like nucleoporin)
- MAPRE1 (microtubule associated protein RP/EB family member 1)
- CENPC (centromere protein C)

GO term: attachment of spindle microtubules to kinetochore
The process in which spindle microtubules become physically associated with the proteins making up the kinetochore complex.
Identifier: GO:0008608
Synonyms: attachment of spindle microtubules to chromosome; kinetochore-microtubule attachment; microtubule anchoring at kinetochore; spindle chromosome attachment; spindle kinetochore attachment
Parent terms: is a cell cycle process; part of metaphase chromosome alignment
Child terms with annotated genes: sister chromatid biorientation (4); attachment of mitotic spindle microtubules to kinetochore (17); attachment of meiotic spindle microtubules to kinetochore (1)
